Organism: Homo sapiens
Source: Harmonizome dataset CM4AI U2OS Cell Map Protein Localization Assemblies
Set type: biological term
Association: protein-biological term associations from integrated AP-MS interactions and IF imaging
Measurement: association by data aggregation

Genes (7):
TBC1D2B, LURAP1, DIXDC1, HAUS1, SNTB2, METTL13, UTRN

Set: No annotation - 17
